Organism: Drosophila melanogaster
Source: Gene Ontology annotations
Aspect: biological process
Evidence codes: IGI genetic interaction; IMP mutant phenotype

Genes annotated directly (3):
- Axn (Axin): involved in, IGI with Rbf PMID:24809668
- E2f1 (E2F transcription factor 1): involved in, IMP PMID:24863159
- Rbf (Retinoblastoma-family protein): involved in, IMP PMID:24809668; IMP PMID:24863159

Further genes annotated to more specific terms (1):
lin-52

GO term: regulation of execution phase of apoptosis
Any process that modulates the frequency, rate or extent of execution phase of apoptosis.
Identifier: GO:1900117
Parent terms: is a regulation of cellular process
Regulates: regulates execution phase of apoptosis
Child terms with annotated genes: negative regulation of execution phase of apoptosis (1)
